otic vesicle ventral protrusion
Danio rerio, Alliance of Genome Resources curated wild-type expression

Otic vesicle protrusion that is initially ventrally located and then fuses with the lateral protrusion, giving rise to the pillar of the lateral semicircular canal.

Identifier: ZFA:0001716
Parent terms: is a otic vesicle protrusion
Aspect: zebrafish anatomy

Genes expressed here (2):
- vcanb (versican b): (Hatching:Pec-fin, RNA in situ) PMID:24067352
- vcana (versican a): (Hatching:Pec-fin, RNA in situ) PMID:24067352
